Organism: Mus musculus
Source: TransmiR v3, literature

Activated microRNAs (52):
- mmu-mir-154: PMID 23390484
- mmu-mir-666: PMID 23390484
- mmu-mir-377: PMID 23390484
- mmu-mir-758: PMID 23390484
- mmu-mir-134: PMID 23390484
- mmu-mir-3072: PMID 23390484
- mmu-mir-541: PMID 23390484
- mmu-mir-341: PMID 23390484
- mmu-mir-369: PMID 23390484
- mmu-mir-323: PMID 23390484
- mmu-mir-667: PMID 23390484
- mmu-mir-1197: PMID 23390484
- mmu-mir-543: PMID 23390484
- mmu-mir-544: PMID 23390484
- mmu-mir-376a: PMID 23390484
- mmu-mir-411: PMID 23390484
- mmu-mir-21: PMID 25887159
- mmu-mir-539: PMID 23390484
- mmu-mir-195: Mouse primary hepatocytes, ChIP; PMID 29465312
- mmu-mir-496a: PMID 23390484
- mmu-mir-381: feedback loop; PMID 23390484
- mmu-mir-433: PMID 23868013
- mmu-mir-412: PMID 23390484
- mmu-mir-1188: PMID 23390484
- mmu-mir-1193: PMID 23390484
- mmu-mir-487b: PMID 23390484
- mmu-mir-299a: PMID 23390484
- mmu-mir-495: PMID 23390484
- mmu-mir-181c: PMID 23390484
- mmu-mir-379: PMID 23390484
- mmu-mir-376b: PMID 23390484
- mmu-mir-380: PMID 23390484
- mmu-mir-453: PMID 23390484
- mmu-mir-494: PMID 23390484
- mmu-mir-181d: PMID 23390484
- mmu-mir-679: PMID 23390484
- mmu-mir-329: PMID 23390484
- mmu-mir-299b: PMID 23390484
- mmu-mir-370: PMID 23390484
- mmu-mir-654: PMID 23390484
- mmu-mir-410: PMID 23390484
- mmu-mir-96: PMID 25531317
- mmu-mir-882: feedback loop; PMID 23390484
- mmu-mir-300: PMID 23390484
- mmu-mir-409: PMID 23390484
- mmu-mir-376c: PMID 23390484
- mmu-mir-668: PMID 23390484
- mmu-mir-192: PMID 23737551
- mmu-mir-382: PMID 23390484
- mmu-mir-27b: feedback loop; PMID 24498167
- mmu-mir-485: PMID 23390484
- mmu-mir-208a: PMID 22941949

Repressed microRNAs (6):
- mmu-mir-23a: PMID 18353861
- mmu-mir-24-2: feedback loop; PMID 18353861
- mmu-mir-27a: feedback loop; PMID 18353861, 24498167
- mmu-mir-29a: NIH-3T3, Luciferase reporter assay; PMID 29230533
- mmu-mir-29b-2: PMID 21784902
- mmu-mir-675: mouse cardiac fibroblasts, ChIP, Luciferase reporter assay; PMID 30953355

Transcription factor: Smad3 (SMAD family member 3)
